# DIHEXYL PHTHALATE

Organism: Homo sapiens
Source: DSigDB
Evidence: PubChem bioassay activity

Targets (1):
- AHR (aryl hydrocarbon receptor): AhR Potency (uM) 58.8867 uM
